Disease: hemoglobin M disease
Species: Homo sapiens
Database: GenCC gene-disease validity submissions
Identifier: MONDO:0018023

Genes (3):
- HBA1 (hemoglobin subunit alpha 1): supportive (autosomal dominant, Orphanet) PMID:3026948 PMID:8416301
- HBA2 (hemoglobin subunit alpha 2): supportive (autosomal dominant, Orphanet) PMID:8416301 PMID:25031065
- HBB (hemoglobin subunit beta): moderate (autosomal dominant, Ambry Genetics); definitive (autosomal dominant, ClinGen) PMID:1398295 PMID:6311728; supportive (autosomal dominant, Orphanet) PMID:8416301; strong (autosomal dominant, PanelApp Australia) PMID:20301599 PMID:29700171
